# Regulatory T(Treg) cell, Lung, Non-small Cell Lung Cancer

Organism: Homo sapiens
Source: CellMarker 2.0
Tissue: Lung
Condition: Non-small Cell Lung Cancer

Marker genes (5):
- FOXP3 (forkhead box P3): experiment (PMID 32973129, 34017124)
- IL2RA (interleukin 2 receptor subunit alpha): reported as CD25; experiment (PMID 34017124)
- MAGEH1 (MAGE family member H1): experiment (PMID 34017124)
- TIGIT (T cell immunoreceptor with Ig and ITIM domains): experiment (PMID 34017124)
- TNFRSF4 (TNF receptor superfamily member 4): reported as OX40; experiment (PMID 34017124)

Cell Ontology: CL:0000815
Papers: Bone morphogenetic protein 7 promotes resistance to immunotherapy. Nature communications 2020 (PMID 32973129) | Clonally expanded EOMES + Tr1-like cells in primary and metastatic tumors are associated with disease progression. Nature immunology 2021 (PMID 34017124)
